Organism: Homo sapiens
Source: DSigDB
Evidence: PubChem bioassay activity

Targets (2):
- CYP19A1 (cytochrome P450 family 19 subfamily A member 1)
- TDP1 (tyrosyl-DNA phosphodiesterase 1): Potency 11.8856 uM

Compound: Metrifudil
